Organism: Homo sapiens
Source: Harmonizome dataset HMDB Metabolites of Enzymes
Set type: metabolite
Association: protein-metabolite associations by manual literature curation
Measurement: association by literature curation

Genes (101):
- AASDH (aminoadipate-semialdehyde dehydrogenase)
- ACAA1 (acetyl-CoA acyltransferase 1)
- ACAA2 (acetyl-CoA acyltransferase 2)
- ACAD10 (acyl-CoA dehydrogenase family member 10)
- ACAD11 (acyl-CoA dehydrogenase family member 11)
- ACAD8 (acyl-CoA dehydrogenase family member 8)
- ACAD9 (acyl-CoA dehydrogenase family member 9)
- ACADL (acyl-CoA dehydrogenase long chain)
- ACADM (acyl-CoA dehydrogenase medium chain)
- ACADS (acyl-CoA dehydrogenase short chain)
- ACADSB (acyl-CoA dehydrogenase short/branched chain)
- ACADVL (acyl-CoA dehydrogenase very long chain)
- ACBD3 (acyl-CoA binding domain containing 3)
- ACBD4 (acyl-CoA binding domain containing 4)
- ACBD5 (acyl-CoA binding domain containing 5)
- ACBD6 (acyl-CoA binding domain containing 6)
- ACBD7 (acyl-CoA binding domain containing 7)
- ACOT1 (acyl-CoA thioesterase 1)
- ACOT11 (acyl-CoA thioesterase 11)
- ACOT2 (acyl-CoA thioesterase 2)
- ACOT4 (acyl-CoA thioesterase 4)
- ACOT7 (acyl-CoA thioesterase 7)
- ACOT8 (acyl-CoA thioesterase 8)
- ACOT9 (acyl-CoA thioesterase 9)
- ACOX1 (acyl-CoA oxidase 1)
- ACOX2 (acyl-CoA oxidase 2)
- ACOX3 (acyl-CoA oxidase 3, pristanoyl)
- ACOXL (acyl-CoA oxidase like)
- ACSBG1 (acyl-CoA synthetase bubblegum family member 1)
- ACSBG2 (acyl-CoA synthetase bubblegum family member 2)
- ACSF2 (acyl-CoA synthetase family member 2)
- ACSF3 (acyl-CoA synthetase family member 3)
- ACSL1 (acyl-CoA synthetase long chain family member 1)
- ACSL3 (acyl-CoA synthetase long chain family member 3)
- ACSL4 (acyl-CoA synthetase long chain family member 4)
- ACSL5 (acyl-CoA synthetase long chain family member 5)
- ACSL6 (acyl-CoA synthetase long chain family member 6)
- ACSM1 (acyl-CoA synthetase medium chain family member 1)
- ACSM2A (acyl-CoA synthetase medium chain family member 2A)
- ACSM2B (acyl-CoA synthetase medium chain family member 2B)
- ACSM3 (acyl-CoA synthetase medium chain family member 3)
- ACSM4 (acyl-CoA synthetase medium chain family member 4)
- ACSM5 (acyl-CoA synthetase medium chain family member 5)
- ACSM6 (acyl-CoA synthetase medium chain family member 6)
- AGPAT1 (1-acylglycerol-3-phosphate O-acyltransferase 1)
- AGPAT2 (1-acylglycerol-3-phosphate O-acyltransferase 2)
- AGPAT3 (1-acylglycerol-3-phosphate O-acyltransferase 3)
- AGPAT4 (1-acylglycerol-3-phosphate O-acyltransferase 4)
- AGPAT5 (1-acylglycerol-3-phosphate O-acyltransferase 5)
- ALDH6A1 (aldehyde dehydrogenase 6 family member A1)
- AWAT1 (acyl-CoA wax alcohol acyltransferase 1)
- AWAT2 (acyl-CoA wax alcohol acyltransferase 2)
- BAAT (bile acid-CoA:amino acid N-acyltransferase)
- BCKDHA (branched chain keto acid dehydrogenase E1 subunit alpha)
- BCKDHB (branched chain keto acid dehydrogenase E1 subunit beta)
- BRD1 (bromodomain containing 1)
- DBI (diazepam binding inhibitor, acyl-CoA binding protein)
- DBT (dihydrolipoamide branched chain transacylase E2)
- DGAT1 (diacylglycerol O-acyltransferase 1)
- DGAT2 (diacylglycerol O-acyltransferase 2)
- DGAT2L6 (diacylglycerol O-acyltransferase 2 like 6)
- ECI2 (enoyl-CoA delta isomerase 2)
- FABP2 (fatty acid binding protein 2)
- FABP3 (fatty acid binding protein 3)
- FAR1 (fatty acyl-CoA reductase 1)
- FAR2 (fatty acyl-CoA reductase 2)
- GCDH (glutaryl-CoA dehydrogenase)
- GLYAT (glycine-N-acyltransferase)
- GLYATL1 (glycine-N-acyltransferase like 1)
- GLYATL2 (glycine-N-acyltransferase like 2)
- GNPAT (glyceronephosphate O-acyltransferase)
- GPAM (glycerol-3-phosphate acyltransferase, mitochondrial)
- GPAT2 (glycerol-3-phosphate acyltransferase 2, mitochondrial)
- GPAT3 (glycerol-3-phosphate acyltransferase 3)
- GPAT4 (glycerol-3-phosphate acyltransferase 4)
- HADHA (hydroxyacyl-CoA dehydrogenase trifunctional multienzyme complex subunit alpha)
- HADHB (hydroxyacyl-CoA dehydrogenase trifunctional multienzyme complex subunit beta)
- IVD (isovaleryl-CoA dehydrogenase)
- LCLAT1 (lysocardiolipin acyltransferase 1)
- LIPC (lipase C, hepatic type)
- LPCAT1 (lysophosphatidylcholine acyltransferase 1)
- LPCAT3 (lysophosphatidylcholine acyltransferase 3)
- LPCAT4 (lysophosphatidylcholine acyltransferase 4)
- MECR (mitochondrial trans-2-enoyl-CoA reductase)
- MOGAT1 (monoacylglycerol O-acyltransferase 1)
- MOGAT2 (monoacylglycerol O-acyltransferase 2)
- MOGAT3 (monoacylglycerol O-acyltransferase 3)
- NUDT7 (nudix hydrolase 7)
- PECR (peroxisomal trans-2-enoyl-CoA reductase)
- PPARA (peroxisome proliferator activated receptor alpha)
- PPARD (peroxisome proliferator activated receptor delta)
- PPARG (peroxisome proliferator activated receptor gamma)
- SCD (stearoyl-CoA desaturase)
- SLC27A1 (solute carrier family 27 member 1)
- SLC27A2 (solute carrier family 27 member 2)
- SLC27A3 (solute carrier family 27 member 3)
- SLC27A4 (solute carrier family 27 member 4)
- SLC27A5 (solute carrier family 27 member 5)
- SOAT1 (sterol O-acyltransferase 1)
- SOAT2 (sterol O-acyltransferase 2)
- TRMO (tRNA methyltransferase O)

Gene set: Tetracosanoyl-CoA
A very long-chain fatty acyl-CoA that results from the formal condensation of the thiol group of coenzyme A with the carboxy group of tetracosanoic (lignoceric) acid. It is an intermediate in the biosynthesis of unsaturated fatty acids. (Chemical Entities of Biological Interest Ontology, CHEBI_52974)
Link: http://www.hmdb.ca/metabolites/HMDB06526
